# negative regulation of histone H3-K27 trimethylation (GO:1902465)

Organism: Homo sapiens
Source: miEAA, GO Annotations indirect mature

microRNAs (4):
hsa-miR-6768-3p hsa-miR-3136-3p hsa-miR-4753-5p hsa-miR-7155-3p
